Organism: Homo sapiens
Source: Human Phenotype Ontology gene annotations

Genes with this phenotype in their diseases (1):
- BUB1B (BUB1 mitotic checkpoint serine/threonine kinase B): mosaic variegated aneuploidy syndrome 1 (OMIM:257300)

Phenotype: Hypodysplasia of the corpus callosum
Developmental defect characterized by a small and malformed corpus callosum.
Identifier: HP:0006849
Parent terms: is a Hypoplasia of the corpus callosum
